Disease: hereditary spastic paraplegia 9B
Species: Rattus norvegicus
Database: Rat Genome Database disease ontology annotations
Description: A hereditary spastic paraplegia that has material basis in autosomal recessive homozygous or compound heterozygous mutation in the ALDH18A1 gene on chromosome 10q24.
Identifier: DOID:0110825
Synonyms: autosomal recessive complex spastic paraplegia type 9B; autosomal recessive spastic paraplegia 9B; SPG9B
Parent terms: is a autosomal recessive disease; is a hereditary spastic paraplegia
Evidence codes: ISO sequence orthology

Genes annotated directly (1):
- Aldh18a1 (aldehyde dehydrogenase 18 family, member A1): ISO from OMIM; ISO from ClinVar PMID:17576681
